necrolysis
Homo sapiens, Harmonizome dataset GeneRIF Biological Term Annotations

Set type: biological term
Association: gene-biological term associations from literature-supported statements describing functions of genes
Measurement: association by literature curation

Genes (22):
ANXA1 EPHX1 FAS FASLG FPR1 HCP5 HLA-A HLA-B HLA-C IFNG KLRC2 KLRD1 MIR18A MMP2 MMP9 MPO NOS2 PSORS1C1 TLR3 TLR9 TNF TNFSF10
